Eryx colubrinus loveridgei: curated Gene Ontology annotations
Source: UniProt-GOA
Evidence codes: ISS sequence or structural similarity

mitochondrial inner membrane (cellular component, GO:0005743)
- MT-CYB (Cytochrome b): located in, ISS
